Rere (arginine glutamic acid dipeptide (RE) repeats)
Mus musculus, TFLink, small- and large-scale evidence

Targets (1):
- Rarb (retinoic acid receptor, beta)
